Organism: Mus musculus
Source: Alliance of Genome Resources disease annotations
Evidence codes: IEA electronic annotation

Associated genes (1):
- Magt1 (magnesium transporter 1): implicated via orthology, IEA based on MAGT1 (Hsa)

Disease: congenital disorder of glycosylation Icc
A congenital disorder of glycosylation type I characterized by developmental delay, impaired intellectual development, and mild facial dysmorphism associated with abnormal serum transferrin isoelectic focusing consistent with a type 1 pattern that has material basis in hemizygous mutation in the MAGT1 gene on chromosome Xq21.1.
Identifier: DOID:0111839
Synonyms: CDG1CC; congenital disorder of glycosylation type 1cc; congenital disorder of glycosylation type Icc
Parent terms: is a congenital disorder of glycosylation type I; is a X-linked recessive disease
